Organism: Homo sapiens
Source: Harmonizome dataset HMDB Metabolites of Enzymes
Set type: metabolite
Association: protein-metabolite associations by manual literature curation
Measurement: association by literature curation

Genes (42):
- ABHD4 (abhydrolase domain containing 4, N-acyl phospholipase B)
- ATP10A (ATPase phospholipid transporting 10A (putative))
- ATP10B (ATPase phospholipid transporting 10B (putative))
- ATP10D (ATPase phospholipid transporting 10D (putative))
- ATP11A (ATPase phospholipid transporting 11A)
- ATP11B (ATPase phospholipid transporting 11B (putative))
- ATP11C (ATPase phospholipid transporting 11C (ATP11C blood group))
- ATP8A1 (ATPase phospholipid transporting 8A1)
- ATP8A2 (ATPase phospholipid transporting 8A2)
- ATP8B1 (ATPase phospholipid transporting 8B1)
- ATP8B2 (ATPase phospholipid transporting 8B2)
- ATP8B3 (ATPase phospholipid transporting 8B3)
- ATP8B4 (ATPase phospholipid transporting 8B4 (putative))
- ATP9A (ATPase phospholipid transporting 9A)
- CEPT1 (choline/ethanolamine phosphotransferase 1)
- NAPEPLD (N-acyl phosphatidylethanolamine phospholipase D)
- PEBP1 (phosphatidylethanolamine binding protein 1)
- PEBP4 (phosphatidylethanolamine binding protein 4)
- PEMT (phosphatidylethanolamine N-methyltransferase)
- PISD (phosphatidylserine decarboxylase)
- PLA2G10 (phospholipase A2 group X)
- PLA2G12B (phospholipase A2 group XIIB)
- PLA2G1B (phospholipase A2 group IB)
- PLA2G2D (phospholipase A2 group IID)
- PLA2G2E (phospholipase A2 group IIE)
- PLA2G2F (phospholipase A2 group IIF)
- PLA2G3 (phospholipase A2 group III)
- PLA2G4A (phospholipase A2 group IVA)
- PLA2G4B (phospholipase A2 group IVB)
- PLA2G5 (phospholipase A2 group V)
- PLA2G6 (phospholipase A2 group VI)
- PLD1 (phospholipase D1)
- PLD2 (phospholipase D2)
- PLD3 (phospholipase D family member 3)
- PLD4 (phospholipase D family member 4)
- PLSCR1 (phospholipid scramblase 1)
- PLSCR2 (phospholipid scramblase 2)
- PLSCR3 (phospholipid scramblase 3)
- PLSCR4 (phospholipid scramblase 4)
- PLSCR5 (phospholipid scramblase family member 5)
- PLTP (phospholipid transfer protein)
- SELENOI (selenoprotein I)

Gene list: PE(22:2(13Z,16Z)/18:3(9Z,12Z,15Z))
Link: http://www.hmdb.ca/metabolites/HMDB09557
